mitochondrial small ribosomal subunit assembly
Schizosaccharomyces pombe, Gene Ontology annotations

The aggregation, arrangement and bonding together of a set of components to form a mitochondrial small ribosomal subunit.

Identifier: GO:0180026
Parent terms: is a ribosomal small subunit assembly; part of mitochondrial ribosome assembly
Aspect: biological process
Evidence codes: ISO sequence orthology

Genes annotated directly (1):
- gep3 (GTPase-like protein): involved in, ISO
